# RP11-231P20.5

Organism: Homo sapiens
Source: miEAA, NPInter precursor

microRNAs (2):
- hsa-mir-448
- hsa-mir-421
